Strongyloidiasis
Homo sapiens, Enrichr library Rare Diseases AutoRIF Gene Lists

Set type: genes associated with a disease
Resource: https://amp.pharm.mssm.edu/geneshot/

Genes (160):
TSLP, ST7, CLC, GAN, ANG, CARS1, HLA-DRB1, MPO, DAO, SCT, NOTCH2, PEAK1, IL10, VIT, HIRA, IL5, CRP, SP2, APP, LTB, RRH, TERT, NMS, TPM3, OCLN,
MPG, C5, ATM, MARCO, HP, DST, BCR, FOXP3, APC, GAL, CD80, SACS, MSC, INS, KIT, ADA, TNFSF13, CCL11, AHR, MLN, CD14, DEK, IL33, PI3, IVD,
MSL3, GPT, SPARC, FGF2, CD4, TST, PDF, HBA1, NOS1, IL9, C9, OAT, CD2, MAL, HLA-B, CTLA4, MOK, IL3, CXCR4, MAPDA, MARS1, CD86, KY, LEPR, EPO,
AFP, RHO, ABO, CD52, STAR, IL18, BTLA, TLR4, HGS, GATA1, IL33R, MSN, PALM, CXCR2, CCR3, SRI, EN2, PARVA, PCNA, LYN, ALOX5, ASPA, RIDA, NODAL, IL13,
DDT, ICAM1, C3, STAT6, RAN, PIP, LAT, MAK, TJP1, STRADA, PON1, DPT, FECH, REN, TGFB1, POMC, SRM, DENND2B, GIP, TNFSF13B, ACR, ARC, TG, TNFRSF14, MBP,
EGF, CMA1, RAG2, F5, IL17C, BAD, MIF, BID, COL18A1, GATA3, AVIL, HMOX1, F2, IL27, IL37, STH, ITCH, APCS, FRY, TNF, CFP, CHAD, UBC, POR, IL2,
IL4, SYP, AGA, PREP, CPA3, BOK, CD28, IDE, F3, PRKN
